cell cycle progression through the G1/S phase transition: delayed
Saccharomyces cerevisiae S288C, Saccharomyces Genome Database phenotype annotations

Progression of cells from G1 phase to S phase of the mitotic cell cycle.

Child terms with annotated genes: cell cycle progression through the G1/S phase transition: delayed (galactose) (1); cell cycle progression through the G1/S phase transition: delayed (hydroxyurea) (1)

Genes whose perturbation gives this phenotype (31):
- ORC3 (origin recognition complex subunit 3): null, heterozygous diploid PMID:35455932
- ESA1 (NuA4 histone acetyltransferase complex catalytic subunit ESA1): conditional, classical genetics, elevated temperature (37°C) | alpha factor block release, strong delay in budding in the mutant at the restrictive temperature with only 10% of cells forming  PMID:35735140
- PSF3 (DNA replication protein PSF3): null, heterozygous diploid, increased accumulation of cells in the G1 phase of the cell cycle, indicative of a slight delay in t PMID:37907194
- UTP5 (Utp5p): conditional, classical genetics, elevated temperature (37°C) PMID:21482668
- ORC4 (origin recognition complex subunit 4): null, heterozygous diploid PMID:35455932
- NOC3 (Noc3p): conditional, classical genetics, semi-permissive temperature (32°C) PMID:12110182
- SEN34 (tRNA splicing endonuclease subunit SEN34): repressible, classical genetics PMID:16188229
- GCN5 (histone acetyltransferase GCN5): null, classical genetics, alpha factor block release, null mutant displays a 15-min delay in budding PMID:35735140
- GCN2 (serine/threonine-protein kinase GCN2): activation, classical genetics PMID:17890903
- MCM2 (MCM DNA helicase complex subunit MCM2): null, heterozygous diploid, increased accumulation of cells in the G1 phase of the cell cycle, indicative of a slight delay in t PMID:37907194
- ORC1 (origin recognition complex subunit 1): conditional, classical genetics, elevated temperature (37°C) | alpha-factor block release, lengthy delay due to impaired DNA replication with loss of viability PMID:16716188; null, heterozygous diploid PMID:35455932; reduction of function, classical genetics, delayed S phase entry with a substantial fraction of cells arrested with G1 DNA content PMID:37020028
- SSA1 (Hsp70 family ATPase SSA1): null, classical genetics PMID:23217712
- CTF4 (chromatin-binding protein CTF4): null, classical genetics, restrictive temperature (38°C), S phase entry significantly delayed PMID:20381454
- CDC45 (DNA replication initiation factor CDC45): null, heterozygous diploid, increased accumulation of cells in the G1 phase of the cell cycle, indicative of a slight delay in t PMID:37907194
- UBP10 (ubiquitin-specific protease UBP10): null, classical genetics, alpha-factor block release, deletion results in a 15 min. delay in initiating DNA replication after release from an alpha factor PMID:30207830
- MCM6 (MCM DNA helicase complex subunit MCM6): null, heterozygous diploid, increased accumulation of cells in the G1 phase of the cell cycle, indicative of a slight delay in t PMID:37907194
- VTC4 (Vtc4p): null, classical genetics, alpha-factor block release, G1/S delay is suppressed by the addition of exogenous orthophosphate PMID:27072996
- UBP15 (ubiquitin-specific protease UBP15): null, classical genetics, 15 min delay in entering S phase PMID:25877870
- PSF1 (DNA replication protein PSF1): null, heterozygous diploid, increased accumulation of cells in the G1 phase of the cell cycle, indicative of a slight delay in t PMID:37907194
- CLF1 (Clf1p): conditional, classical genetics, elevated temperature (37°C) | alpha-factor block release, delay in bud formation and failure to develop clean 2C DNA peak or to divide PMID:11973290
- YCG1 (condensin subunit YCG1): overexpression, classical genetics, alpha-factor block release PMID:27463097; unspecified, classical genetics, alpha-factor block release, delayed progression from G1 into S phase due to increased protein stability PMID:27463097
- POB3 (FACT complex subunit POB3): conditional, classical genetics, elevated temperature (37°C) PMID:10924459
- MCM4 (MCM DNA helicase complex subunit MCM4): null, heterozygous diploid, increased accumulation of cells in the G1 phase of the cell cycle, indicative of a slight delay in t PMID:37907194
- MRC1 (chromatin-modulating protein MRC1): reduction of function, classical genetics PMID:18851837
- PSF2 (DNA replication protein PSF2): null, heterozygous diploid, increased accumulation of cells in the G1 phase of the cell cycle, indicative of a slight delay in t PMID:37907194
- MCA1 (Ca(2+)-dependent cysteine protease MCA1): null, classical genetics, YPD medium at pH3.5 PMID:18698411
- ARP4 (Arp4p): conditional, classical genetics, elevated temperature (37°C) | alpha-factor block release PMID:17452364
- MCM5 (MCM DNA helicase complex subunit MCM5): unspecified, classical genetics, delayed S phase entry with allele that bypasses the requirement for CDC7 and DBF4 PMID:10508166; null, heterozygous diploid, increased accumulation of cells in the G1 phase of the cell cycle, indicative of a slight delay in t PMID:37907194
- ORC2 (origin recognition complex subunit 2): conditional, classical genetics, elevated temperature (37°C) | alpha-factor block release, cell cycle delayed due to impaired DNA replication; additional delays in cell division PMID:16716188; unspecified, classical genetics, nocodazole block release PMID:19068484; null, heterozygous diploid PMID:35455932
- ORC5 (origin recognition complex subunit 5): conditional, classical genetics, elevated temperature (37°C) | alpha-factor block release, cell cycle delayed due to impaired DNA replication; additional delays in cell division; leaky PMID:16716188; null, heterozygous diploid PMID:35455932
- ORC6 (origin recognition complex subunit 6): null, heterozygous diploid PMID:35455932

Further genes annotated to more specific terms (2):
RIO1, SGV1
